Organism: Homo sapiens
Source: Enrichr library Rummagene signatures
Set type: gene sets mined from supplementary tables of open-access papers
Resource: https://rummagene.com/

Labelled down (12):
- DUSP1 (dual specificity phosphatase 1)
- GNAO1 (G protein subunit alpha o1)
- GNG11 (G protein subunit gamma 11)
- GNG3 (G protein subunit gamma 3)
- GNG7 (G protein subunit gamma 7)
- HTR1B (5-hydroxytryptamine receptor 1B)
- HTR2A (5-hydroxytryptamine receptor 2A)
- HTR2B (5-hydroxytryptamine receptor 2B)
- HTR5A (5-hydroxytryptamine receptor 5A)
- ITPR2 (inositol 1,4,5-trisphosphate receptor type 2)
- MAPK3 (mitogen-activated protein kinase 3)
- PLA2G6 (phospholipase A2 group VI)

Set: PMC5752532-oncotarget-08-109436-s004.xlsx-Cancer Vs Normal-down-Serotonergic Synapse
Study: PMC5752532
